Organism: Homo sapiens
Source: Enrichr library Rummagene signatures
Set type: gene sets mined from supplementary tables of open-access papers
Resource: https://rummagene.com/

Labelled up (727):
A1BG, ABCA1, ABHD3, ACKR3, ACOT1, ACOT2, ACOX2, ACSBG1, ACSL5, ACSS3, ADAMTS1, ADAMTS2, ADAMTS9, ADCYAP1R1, ADGRA3, ADGRG1, ADGRL4, ADGRV1, ADORA2B, AEBP1, AFAP1L1, AFF1, AGAP1, AGT, AHCYL2,
AHNAK, AK4, AK4P3, ALDH1L1, ALDH6A1, AMOT, ANGPT2, ANGPTL4, ANKDD1A, ANO2, ANO6, ANTXR1, ANXA1, ANXA2, ANXA2P2, APCDD1, APOL1, APOL2, APOL6, APOLD1, AQP4, ARHGAP29, ARHGAP42, ARHGEF26, ARL4A,
ARL9, ARRDC3, ARSJ, ASB3, ASPM, ATF7IP2, ATL3, ATOH8, ATP13A4, ATP1A2, ATP1B2, ATP6V1C2, AXL, B4GALT1, BAG3, BATF2, BBOX1, BCAR3, BCL2, BCL3, BCL6B, BCO1, BHMT2, BIRC3, BMP4,
BMPR1B, BNIP2, BOC, BRWD3, BTBD17, BTG1, BTN2A1, BTN2A2, BTN2A3P, C1R, C1RL, C1S, C5AR1, C7, CACHD1, CALCRL, CAPS2, CARMIL1, CARTPT, CASP4, CASP5, CASP6, CASP7, CCDC102A, CCDC62,
CCDC8, CCN1, CCNA2, CCNJL, CD14, CD302, CD44, CD96, CDC14A, CDC6, CDCA4, CDK2, CDKN1A, CDKN2C, CEBPD, CEMIP, CENPC, CENPF, CEP128, CFAP70, CFB, CFH, CFI, CHDH, CHI3L1,
CHIC2, CHORDC1, CHRDL1, CHST14, CHST3, CHSY1, CLDN10, CLSPN, CMYA5, CNN3, CNTNAP3, CNTNAP3B, CNTNAP3C, COL1A2, COL4A2, COL6A2, CPXM2, CRB1, CRISPLD1, CRISPLD2, CRX, CRYBG3, CTNNAL1, CUBN, CYBRD1,
CYP11A1, CYP1B1, CYP2U1, CYP7B1, DAPP1, DDIT4, DDIT4L, DDR2, DDT, DDTL, DDX60, DERL2, DHRS3, DIAPH2, DLL4, DNAH14, DNAH5, DNAJC25, DNAJC25-GNG10, DNALI1, DNMBP, DNMT3B, DOCK7, DOK1, DPY19L3,
DRAM1, DRC1, DRC3, DSC2, DSCC1, DSE, DSG2, DSP, DTNA, DUSP19, ECM2, EDA, EDN1, EDNRB, EFEMP1, EFNB1, EGFR, EHF, ELK1, ELOVL2, EMILIN1, EMP1, EMP3, EMX2, ENKUR,
ENPEP, ENTPD2, ENTREP1, EPB41, EPHX1, ERBB2, ERCC4, ESRP2, ETNPPL, EYA1, EYA2, EZR, F3, FABP5, FABP5P3, FAM162B, FANCE, FAT1, FAT4, FBLN1, FBXO30, FBXO40, FBXO5, FCGBP, FCGR2A,
FCHO2, FERMT2, FGD6, FGF2, FGFR3, FGFRL1, FGL2, FGR, FHDC1, FIGN, FILIP1L, FKBP5, FLNA, FMO2, FMOD, FNDC3B, FOSL2, FOXC1, FOXO1, FREM2, FSD1L, FSTL1, FXYD5, FZD4, FZD7,
GABRE, GABRG1, GADD45A, GADD45B, GADD45G, GALNT12, GAN, GAS1, GBP1, GBP2, GBP3, GEM, GGACT, GIMAP5, GJA1, GJB6, GLI3, GLIS3, GMNN, GNA13, GNG12, GOLIM4, GPAM, GPC5, GPC6,
GPNMB, GPR4, GPR6, GPR75-ASB3, GPR83, GRAMD1C, GRAMD2B, GRIN2C, H2BC5, H3-3A, H3-5, HAPLN3, HBB, HBD, HELQ, HELZ2, HEPH, HIF3A, HSPA1A, HSPA1B, HSPB1, HSPB3, HTR1F, ICAM1, ID4,
IFI44, IFIH1, IFITM1, IFITM2, IFITM3, IGDCC4, IGFBP4, IGFBP5, IGFLR1, IKZF2, IL17RB, IL33, IL4R, IL6R, IMPA2, IMPG1, INMT, IRAG1, IRAK3, IRF1, IRF7, ISG15, ISG20, ISLR, ITGA1,
ITGA10, ITGA11, ITGA5, ITGAV, ITPKB, ITPKC, ITPR2, ITPR3, ITPRIP, JAG1, JAK2, JAK3, KANK2, KATNAL2, KBTBD8, KCNA5, KCNE4, KCTD14, KIAA0825, KLB, KLF15, KLF2, KLF5, KLHL41, KLK5,
KRCC1, LAMA1, LATS2, LEPR, LFNG, LGALS3, LGR4, LMNB1, LOX, LOXL2, LPIN3, LRIG1, LRP10, LRP4, LRRC32, LRRC34, LRRC37A, LRRC37A2, LRRC37A3, LRRC37B, LRRC39, LRRN4CL, LTBP1, LTBP2, LTBR,
LY6G5C, LYN, MAB21L3, MAFF, MALL, MALT1, MAML2, MAP3K2, MAP3K20, MAP3K6, MAP3K8, MASP1, MBNL3, MCC, MCL1, MDK, MED30, MERTK, MET, METRNL, MGP, MGST1, MID1, MLANA, MLC1,
MLKL, MMP14, MORN1, MRO, MSI2, MSRB3, MT1X, MT2A, MX1, MX2, MYOF, MYORG, MYSM1, NABP1, NAMPT, NAPRT, NEDD4, NEK5, NEK6, NEUROD1, NFIL3, NFKB2, NFKBIA, NFKBIZ, NHSL1,
NIBAN1, NID1, NKAIN3, NMI, NOS3, NOSTRIN, NOTCH2, NPNT, NQO1, NR1D1, NR2E1, NRP1, NSUN3, NT5E, NTRK2, NUPR1, NWD1, NXT2, ODAD3, OGFRL1, OGN, OLFML2A, ONECUT2, OR2L13, OSGIN1,
OSMR, OXTR, P2RY14, P3H4, P4HA1, PALLD, PAPLN, PARD3, PARD3B, PARD6B, PARP14, PARP9, PBXIP1, PCDH15, PCDHGC3, PCOLCE, PDGFC, PDK4, PDLIM1, PDLIM3, PDLIM4, PDYN, PEAR1, PERP, PHETA2,
PHF10, PHKA1, PHLDB2, PI15, PIGA, PIGR, PIM1, PIPOX, PIRT, PITPNC1, PLA2G5, PLA2R1, PLBD1, PLEKHA4, PLEKHG1, PLEKHO2, PLIN1, PLIN2, PLOD2, PLP2, PLPP3, PLSCR1, PLSCR4, PLTP, PPARA,
PPP1R3C, PPP1R3G, PRDM1, PRDM16, PRELP, PREX2, PRMT9, PROS1, PRRX1, PRSS23, PRSS35, PTAR1, PTGS2, PTPRZ1, PYGL, RAB11FIP1, RAB13, RAB27A, RANBP17, RANBP3L, RBM15, RBM28, RBMS3, RDH10, RELL1,
RERG, RFX2, RFX4, RGR, RGS1, RHOBTB3, RHOJ, RHPN2, RHPN2P1, RIGI, RIN1, RIT1, RNASE4, RNF182, RNF217, RNF43, ROR1, RYR3, S100A10, S100A4, S100A6, S1PR1, SAMD9L, SARDH, SBNO2,
SCARA3, SDC2, SDC4, SDS, SEMA3C, SEMA3D, SEMA3F, SEMA4B, SERHL, SERHL2, SERPINB1, SERPINH1, SERTAD1, SFRP2, SIRT4, SIX5, SKIL, SLC11A1, SLC12A8, SLC13A5, SLC14A1, SLC16A9, SLC1A2, SLC1A3, SLC26A2,
SLC2A10, SLC30A7, SLC35F2, SLC35F5, SLC39A12, SLC43A3, SLC44A3, SLC47A1, SLC47A2, SLC4A4, SLC6A11, SLC6A20, SLC7A10, SLC7A11, SLC7A2, SLCO1C1, SLCO4A1, SLFN11, SLFN13, SMO, SMTN, SNX33, SOAT1, SORBS1, SOX9,
SPAG5, SPDYA, SPON1, SPPL2A, SPR, SPRY1, SRGAP1, SRGN, SSPN, STC2, STK17B, STK33, STOM, STON2, STXBP4, SYCP2, SYDE1, SYT10, SYTL4, TAP1, TCAF2, TCAF2C, TCF7L1, TCF7L2, TDRD6,
TDRD9, TEP1, TET1, TGDS, TGFB2, TGFBR3, TGIF1, THAP2, THBD, THBS1, THSD4, TIMP1, TIMP3, TIPARP, TLCD1, TLCD4, TLR2, TLR4, TM4SF1, TMBIM1, TMEM100, TMEM176A, TMEM176B, TMEM39A, TMEM45A,
TMOD3, TNC, TNFAIP3, TNFRSF10A, TNFRSF10B, TNFRSF10C, TNFRSF10D, TNFRSF1A, TNFSF13, TNFSF13B, TP53BP2, TRAF3IP2, TRERF1, TRIL, TRIM21, TRIM25, TRIM69, TRIM7, TRIP10, TRIP4, TRPM3, TRPS1, TSPAN6, TTN, TTPA,
TUBA1C, TUBB2B, TUBB6, TUT7, TXNIP, TXNRD3, USP18, USP3, USP41P, USP53, UTP15, VASN, VAV3, VEGFA, VIM, VN1R2, VN1R3, WEE1, WIF1, WNT4, WWTR1, XRN1, YAP1, YBX3, ZBED6,
ZC3H12C, ZFP36, ZFP36L1, ZFP36L2, ZIC1, ZIC2, ZIC4, ZIC5, ZNF117, ZNF160, ZNF347, ZNF383, ZNF483, ZNF490, ZNF516, ZNF551, ZNF595, ZNF665, ZNF708, ZNF716, ZNF718, ZNF726, ZNF728, ZNF732, ZNF880,
ZNF90, ZNRF3

Gene set: PMC4002434-pone.0095875.s014.xls-cmpExprsSC NOR 9-Up
Study: PMC4002434
